Gene list: Congenital articular rigidity
Species: Homo sapiens
Database: Enrichr library Rare Diseases AutoRIF Gene Lists
Set type: genes associated with a disease
Resource: https://amp.pharm.mssm.edu/geneshot/

Genes (9):
C2, C7, CCN6, COL1A1, CTSA, MARS1, MCC, MTM1, NOG
